Organism: Xenopus tropicalis
Source: Gene Ontology annotations
Aspect: molecular function
Evidence codes: IBA biological aspect of ancestor; IEA electronic annotation; ISS sequence or structural similarity

Genes annotated directly (7):
- fignl1 (fidgetin-like 1): enables, IBA
- katna1 (katanin p60 (ATPase containing) subunit A 1): enables, IEA; IBA
- fign: enables, IBA
- katnal1 (katanin p60 subunit A-like 1): enables, IEA; IBA
- katnal2 (katanin p60 subunit A-like 2): enables, IEA
- spast (spastin): enables, IEA; ISS; IBA
- gcg.2 (glucagon, gene 2): enables, IBA

GO term: microtubule severing ATPase activity
Catalysis of the reaction: ATP + H2O = ADP + phosphate. Catalysis of the severing of a microtubule at a specific spot along its length, coupled to the hydrolysis of ATP.
Identifier: GO:0008568
Synonyms: ATP phosphohydrolase (tubulin-dimerizing); microtubule-severing ATPase activity
Parent terms: is a polypeptide conformation or assembly isomerase activity; is a catalytic activity, acting on a protein; is a ATP-dependent activity; is a microtubule destabilizing activity
